Gene set: BONE MINERAL DENSITY (WARDS TRIANGLE AREA)
Species: Homo sapiens
Database: Enrichr library GWAS Catalog 2025
Set type: genes mapped to variants associated with a trait
Resource: https://www.ebi.ac.uk/gwas

Genes (17):
ADAMTS18 ALX1 CCR3 DUSP23 ESR1 FMN2 HECW1 HPCAL4 LRRIQ1 MEF2C NAB1 NKAIN2 NWD2 PCNX2 PLXDC2 TNKS ZNF366
